GNA14
Homo sapiens, miEAA, miRTarBase mature

microRNAs (12):
hsa-miR-6767-3p, hsa-miR-329-3p, hsa-miR-3941, hsa-miR-8064, hsa-miR-603, hsa-miR-335-5p, hsa-miR-335-3p, hsa-miR-362-3p, hsa-miR-548c-3p, hsa-miR-153-5p, hsa-miR-197-3p, hsa-miR-8485
